NR4A1 (nuclear receptor subfamily 4 group A member 1)
Homo sapiens, ChEA3 tissue library, osteoblast

Content: genes co-expressed with the factor in samples of this tissue

Co-expressed genes (300):
RP4-791K14.2, CTBP2P5, LAMP5, RP11-96C23.11, KCTD12, ZMYND15, HMGB3P7, NR4A3, FOS, BMS1P3, PI16, RP11-815I22.1, RSL24D1P2, ATP1A2, KRT16, ACOT12, SLC30A1, RP11-10A7.1, SLC12A1, CXCL16, ZC3H12B, UNC5D, SEPTIN10P1, SLITRK6, COL11A2,
DIO2, C5, NR4A2, GRIK1, IGFBP5, RBMS1, KLHDC9, MID1, LEPR, USP25, NAB1, FNDC1, IGKV3D-7, RP11-1030E3.2, ZNF847P, C1DP3, CTC-512J14.1, FTLP19, IGLVV-66, OR13C9, RAC1P8, RP11-408A13.2, RP11-790J24.2, RP11-97I14.1, RP3-508D13.1,
ADGRG7, ADAMTS17, RPL23AP91, OR13C1P, RPL7P4, PTF1A, STH, GPR33, RPL19P1, RP11-70F11.2, UBL5P4, CNTNAP2, BNIP3P39, FGF7, RP5-933K21.2, MFAP5, BUD31P2, SULF2, RIMS3, OLFML2A, RASSF2, OLFML1, CA6, BTLA, GJE1,
SETD6P1, GPR37, IGF1, RGS11, COL14A1, NPR3, NTRK2, HSPE1P7, AMY2B, DOK6, SCML2P2, THPO, KLF3, CRB3P1, RP11-216P16.4, TDRD6, ITGBL1, MDFIC, CHRD, AC016717.1, ZNF664, TREX2, CTD-2183H9.3, RPL23AP40, ADIRF,
CYP4X1, KCNA4, RANBP9, CDC50B, FHDC1, FGF18, TNS4, OR52N3P, NKAIN2, FOXC1, MIOXP1, HMGN1P28, RP11-775L16.1, RP11-266L9.6, FAM90A15, RCBTB2, ZDHHC14, RP11-266L9.3, SAV1, TMEM50B, TRABD2B, SLC35A1, SGK2, MASP2, TMEM50A,
MPPE1, DCST2, UBL4B, RP11-967K21.2, ANK2, SIK2, UROC1, RCAN2, GALNT1, ADCY2, KLF4, FGF10, SUMO2P15, TINAG, MYLIP, RP11-389C8.1, SDAD1P2, CTXN2, GNAL, GHR, MAP3K8, ENTPD8, ZC3H12C, PCDHGB7, FAM25G,
C6orf89, KLHL13, RBP5, IGF1R, RP11-214K3.5, ARHGAP21, GMNC, LCMT1, FRMD4B, PROSER2, CHMP1B, SLC23A2, CSTP2, KRT16P3, SESN3, C1GALT1P2, SPX, NAALADL2, EGR1, MTCO3P2, FBXL7, ALX3, SLC4A4, SLC2A12, AC132008.1,
DLG2, PER3, FAM107B, BIVM, CRY2, MTCYBP22, FGF14, OVGP1, RAET1E, GPR20, GLIS2, PLCE1, C11orf87, OLR1, RP1-37N7.6, INS-IGF2, IL1RAP, LMBRD1, STRCP1, NFKBIZ, TFAMP1, XAGE5, SYBU, PSAT1P3, PDCL3P4,
TRAM1, SESTD1, PJVK, EPHX1, PRKD3, MTND4P29, ADD3, FLRT2, CRIP3, KRT86, PDE7B, PCARE, FAM20B, FMOD, HDAC4, FAM8A1, AC112198.1, CCR7, GPCPD1, ZNF10, ZBED3, FAM90A10, AHCYL2, FSHR, NEO1,
CD27, UBTD2, PALM, CYYR1, IL18RAP, LHCGR, RP3-425C14.6, THEM5, ALCAM, CACNA2D3, PCDHB7, GABPA, AC004980.9, SLC5A9, DGKD, IFT80, SLC38A2, RP11-813P10.2, CCNI, JAKMIP3, PLEKHG4, RP11-795F19.5, KCND3, RP11-1396O13.22, PEAK1,
KIAA0319, IL11RA, RP11-59K5.1, PLXNA4, FLRT3, KAZN, DRC11, TMEM170B, CFAP57, ECRG4, ERCC6, PTPRA, GUCY1B1, SNX21, DUX4L51, BCKDHB, EYA4, MTND4P7, RP11-310H4.6, CTSO, CRISPLD1, PLPP3, MTND4P15, CYP2U1, RP11-438L7.3,
DUTP6, CFAP70, CYBRD1, BAG2, PGGT1BP2, INSRR, KRT87P, ZIC4, SLC25A27, MN1, MARCO, HLA-DOB, RSPO2, RALGPS1, SLC9A5, SSPN, ZNF704, SNRNP48, BTC, ZMYND12, PRRT2, NFE2L2, FAM131B, RNASEL, FAM90A11
